Gene set: Aseptic necrosis of bone
Species: Homo sapiens
Database: Enrichr library PheWeb 2019
Set type: genes mapped to variants associated with a trait
Resource: http://pheweb.sph.umich.edu/

Genes (19):
- AC079354.1
- AGPAT4 (1-acylglycerol-3-phosphate O-acyltransferase 4)
- AKAP1 (A-kinase anchoring protein 1)
- CDC123 (cell division cycle 123)
- DPYD (dihydropyrimidine dehydrogenase)
- EPPK1 (epiplakin 1)
- FRMD4A (FERM domain containing 4A)
- GALNTL6 (polypeptide N-acetylgalactosaminyltransferase like 6)
- KCNN3 (potassium calcium-activated channel subfamily N member 3)
- KLHL1 (kelch like family member 1)
- LARP4 (La ribonucleoprotein 4)
- MAMLD1 (mastermind like domain containing 1)
- NALCN (sodium leak channel, non-selective)
- OXSM (3-oxoacyl-ACP synthase, mitochondrial)
- PRKN (parkin RBR E3 ubiquitin protein ligase)
- SH3BP4 (SH3 domain binding protein 4)
- SLC39A8 (solute carrier family 39 member 8)
- SOX11 (SRY-box transcription factor 11)
- TMEM135 (transmembrane protein 135)
